# styrene

Organism: Homo sapiens
Source: Harmonizome dataset GeneRIF Biological Term Annotations
Set type: biological term
Association: gene-biological term associations from literature-supported statements describing functions of genes
Measurement: association by literature curation

A vinylarene that is benzene carrying a vinyl group. It has been isolated from the benzoin resin produced by Styrax species. (Chemical Entities of Biological Interest Ontology, CHEBI_27452)

Genes (7):
CYP2B6, CYP2D6, CYP2E1, EPHX1, GSTM1, GSTP1, GSTT1
